# nerve cord

Organism: Homo sapiens
Source: Harmonizome dataset TISSUES Text-mining Tissue Protein Expression Evidence Scores
Set type: tissue
Association: protein-tissue associations from automated text-mining of biomedical literature
Measurement: association by text-mining

1. The pair of closely united ventral longitudinal nerves with their segmental ganglia that is characteristic of many elongate invertebrates (as earthworms). 2. The dorsal tubular cord of nervous tissue above the notochord of a chordate that comprises or develops into the central nervous system. (BRENDA Tissue and Enzyme Source Ontology, BTO_0001656)

Genes (208):
NPS, PPY, TMEM38A, MNX1, LGALS4, PYY, PHF12, SNAP91, LHX3, TUBA1A, USP46, CHRD, TAC1, PBX3, IARS1, WDR48, ADAMTSL1, FXYD3, SLC24A1, NLRC3, ELAVL4, FKBP1B, ROBO3, NDUFB11, BTAF1,
CHAT, IPO13, ROBO2, ELAVL2, NAV2, SNTB2, ACHE, PFDN4, DGKB, NOTCH1, SLC18A3, HS6ST2, DGKE, BCHE, GPHA2, HS6ST1, AQR, ST18, MBNL2, ISL2, HAUS3, CIC, MAGI2, LHX2, CCK,
ADAR, ADCYAP1, TTL, CRIM1, NUDC, NKX2-1, TUBA1C, TUBG1, DDC, PAX6, QRSL1, PTGDR, NPY, NGB, PLAGL2, CHRNA4, PBX2, SRL, PAX2, MRO, YJU2B, NUMB, MARCHF7, MCF2, MECOM,
KIF1A, TBX20, IGF2BP1, BSND, FOXD2, POU3F3, KLF10, GAST, EBF1, HOXA9, FOLH1, RAPH1, FGF9, LBX1, HOXB3, ENPP3, RAB2A, BTG3, SMN2, NOS3, BIRC2, PINK1, ITGA2, ELAVL3, IKZF3,
GCM2, MAP9, LHX4, ELAVL1, MOG, LHX1, AP2B1, SIM2, NGF, PTCH1, GRP, EPB41, POU3F2, SEMA3A, MBNL1, OLIG2, OTX1, SLC25A19, TIMELESS, HOXB1, DECR1, NEUROG3, ATP6V0A1, MLNR, RCAN1,
P4HTM, NKX6-2, SDS, RER1, ISL1, MOGS, CALM3, CALM2, IGLV2-8, ASPH, CALM1, APBB1, SYN1, TH, PCSK2, DPYSL2, PLEK, ENPP1, PRB3, CDC20, TMTC1, LARGE1, RARS1, SST, FGF1,
WDR20, PPP3R1, GNRH1, FGF3, PPP6C, MNT, MX2, TPH2, PPP5C, PPP3CC, PPP2CB, KARS1, EMX2, NR2F2, PPEF1, MGP, CRABP2, PPP1CB, RAB8A, CAPNS1, ZFPM1, DCLK3, SHH, PPP3CB, RBMS1,
TOB1, ATXN3, NID1, PF4, B3GAT1, BMP2, PAM, TPH1, AP1M2, SIX3, KCNJ12, PRKN, PRODH, FXYD1, AP2M1, ALAS1, JMJD6, COL6A1, NPTXR, HTN3, DCTN1, ENPP2, ARPP21, PROCR, ARHGEF12,
FLNC, FKBP4, EEF1A1P6, TP63, PREP, GAL, TFAP2A, UBE2H
